Organism: Saccharomyces cerevisiae S288C
Source: Gene Ontology annotations
Aspect: molecular function
Evidence codes: EXP inferred from experiment; IBA biological aspect of ancestor; IDA direct assay; IEA electronic annotation; IGI genetic interaction; IMP mutant phenotype; NAS non-traceable author statement; RCA reviewed computational analysis

Genes annotated directly (2):
- CDC19: enables, EXP PMID:10413488; IDA PMID:12063246; IGI with PYK2 PMID:21907146; IMP PMID:323230; 4 more
- PYK2: enables, IGI with CDC19 PMID:21907146; IMP PMID:9139918; IEA; IBA; 2 more

Complexes and other annotated entities (1):
- SESAME metabolic enzyme complex: enables, NAS PMID:26527276

GO term: pyruvate kinase activity
Catalysis of the reaction: ADP + H+ + phosphoenolpyruvate = ATP + pyruvate.
Identifier: GO:0004743
Parent terms: is a phosphotransferase activity, alcohol group as acceptor
